Organism: Macaca mulatta
Source: Gene Ontology annotations
Aspect: molecular function
Evidence codes: IBA biological aspect of ancestor; IEA electronic annotation

Genes annotated directly (6):
- IFT70A (intraflagellar transport 70A): enables, IBA
- KATNIP (katanin interacting protein): enables, IEA
- KIFAP3 (kinesin associated protein 3): enables, IEA
- F7FQT4: enables, IBA
- KIF3B (kinesin family member 3B): enables, IEA
- IFT56 (intraflagellar transport 56): enables, IBA; IEA

GO term: intraciliary transport particle B binding
Binding to an intraciliary transport particle B (IFT B) complex.
Identifier: GO:0120170
Synonyms: intraciliary transport complex B binding; intraflagellar transport complex B binding; intraflagellar transport particle B binding
Parent terms: is a protein-containing complex binding
